Organism: Rattus norvegicus
Source: Rat Genome Database disease ontology annotations
Evidence codes: ISO sequence orthology

Genes annotated directly (1):
- Tyrp1 (tyrosinase-related protein 1): ISO from OMIM; ISO from ClinVar PMID:22556244

Disease: Skin/Hair/Eye Pigmentation, Variation In, 11
Identifier: DOID:9003127
Synonyms: Melanesian Blond Hair; SHEP11; Skin-Hair-Eye Pigmentation 11, Blue-Nonblue Eyes
Parent terms: is a pigmentation disease; is a Skin Abnormalities
